# gga-miR-1796

Organism: Gallus gallus
Source: miRDB v6.0
Method: targets predicted by MirTarget, scored from 50 to 100; a score above 80 is most likely real

Predicted targets, score 80 to 90 (52):
- ABRAXAS2 (abraxas 2, BRISC complex subunit)
- BIRC7 (baculoviral IAP repeat containing 7)
- C4H4ORF46 (chromosome 4 open reading frame, human C4orf46)
- CELF4 (CUGBP Elav-like family member 4)
- CEP97 (centrosomal protein 97)
- COX7A2 (cytochrome c oxidase subunit 7A2)
- CRISPLD1 (cysteine rich secretory protein LCCL domain containing 1)
- DCBLD2 (discoidin, CUB and LCCL domain containing 2)
- DUSP10 (dual specificity phosphatase 10)
- FN3KRP (fructosamine 3 kinase related protein)
- FTL (ferritin, light polypeptide)
- GATM (glycine amidinotransferase)
- GCC2 (GRIP and coiled-coil domain containing 2)
- GPR12 (G protein-coupled receptor 12)
- GTF2A1 (general transcription factor IIA subunit 1)
- GUCD1 (guanylyl cyclase domain containing 1)
- HACD1 (3-hydroxyacyl-CoA dehydratase 1)
- HNRNPR (heterogeneous nuclear ribonucleoprotein R)
- HVCN1 (hydrogen voltage gated channel 1)
- IP6K1 (inositol hexakisphosphate kinase 1)
- KCTD10 (potassium channel tetramerization domain containing 10)
- KDM4C (lysine demethylase 4C)
- KDM6A (lysine demethylase 6A)
- LIMO1 (LIM domain only 1)
- MFN2 (mitofusin 2)
- MIDEAS (mitotic deacetylase associated SANT domain protein)
- MTMR7 (myotubularin related protein 7)
- MYBL1 (MYB proto-oncogene like 1)
- MZB1 (marginal zone B and B1 cell specific protein)
- NINJ1 (ninjurin 1)
- PRKAA1 (protein kinase AMP-activated catalytic subunit alpha 1)
- PTPRR (protein tyrosine phosphatase, receptor type R)
- PTRHD1 (peptidyl-tRNA hydrolase domain containing 1)
- RBM47 (RNA binding motif protein 47)
- RBP1 (retinol binding protein 1)
- SAMD8 (sterile alpha motif domain containing 8)
- SIX5 (SIX homeobox 5)
- SLC7A7 (solute carrier family 7 member 7)
- SLITRK1 (SLIT and NTRK like family member 1)
- SMIM14 (small integral membrane protein 14)
- SPTLC2 (serine palmitoyltransferase long chain base subunit 2)
- TAF4 (TATA-box binding protein associated factor 4)
- TIPARP (TCDD inducible poly(ADP-ribose) polymerase)
- TMEM245 (transmembrane protein 245)
- TMEM38B (transmembrane protein 38B)
- TMEM52B (transmembrane protein 52B)
- UNKL (unk like zinc finger)
- UPF1 (UPF1, RNA helicase and ATPase)
- VNN2 (vanin 2)
- VSTM2A (V-set and transmembrane domain containing 2A)
- YWHAG (tyrosine 3-monooxygenase/tryptophan 5-monooxygenase activation protein gamma)
- ZC3H12B (zinc finger CCCH-type containing 12B)

Predicted targets, score 90 to 100 (22):
CNTN4, PURG, SLC45A4, PAG1, CENPU, TNRC6C, GTPBP1, SUZ12, FUT9, NF1, FOLH1, SPAM1, KIAA0825, TSHZ3, PLCH1, HSPA5, C6orf58, HDX, RAP1A, EIF3J, CEBPG, GPR27

Transcript models since retired from RefSeq, score 80 or more (27):
NM_001031236 XM_003641244 XM_003642394 XM_004936108 XM_004936109 XM_004939933 XM_004939934 XM_004944424 XM_004949080 XM_015275297 XM_015275298 XM_015278281 XM_015282737 XM_015282854 XM_015284534 XM_015284675 XM_015286220 XM_015290680 XM_015291816 XM_015291820 XM_015291975 XM_015292895 XM_015296049 XM_015296643 XM_015297543
XM_015297545 XM_015297546
